microRNA set: spermine metabolic process
Species: Mus musculus
Database: miEAA, miRPathDB GO Biological process mature

microRNAs (4):
- mmu-miR-5110
- mmu-miR-5124a
- mmu-miR-540-5p
- mmu-miR-764-3p
